GO term: positive regulation of transcription of nucleolar large rRNA by RNA polymerase I
Species: Dictyostelium discoideum
Database: Gene Ontology annotations
Description: Any process that activates or increases the frequency, rate or extent of transcription of nuclear large rRNA mediated by RNA polymerase I.
Identifier: GO:1901838
Synonyms: activation of transcription of nuclear rRNA large Pol I transcript; positive regulation of transcription of nuclear large rRNA transcript from RNA polymerase I promoter; positive regulation of transcription of nuclear rRNA large Pol I transcript; up regulation of transcription of nuclear large rRNA transcript from RNA polymerase I promoter; up regulation of transcription of nuclear rRNA large Pol I transcript; up-regulation of transcription of nuclear large rRNA transcript from RNA polymerase I promoter
Parent terms: is a positive regulation of transcription by RNA polymerase I; is a regulation of transcription of nucleolar large rRNA by RNA polymerase I
Regulates: positively regulates nucleolar large rRNA transcription by RNA polymerase I
Aspect: biological process
Evidence codes: IBA biological aspect of ancestor

Genes annotated directly (1):
- pwp1 (WD40 repeat-containing protein): involved in, IBA
